Gene list: hsa-miR-3622a-3p
Species: Homo sapiens
Database: Harmonizome dataset TargetScan Predicted Nonconserved microRNA Targets
Link: http://www.targetscan.org/cgi-bin/targetscan/vert_70/targetscan.cgi?mirg=hsa-miR-3622a-3p
Set type: microRNA
Association: target gene-microRNA associations predicted using nonconserved miRNA seed sequences
Measurement: association by computational motif search

Genes (435):
C6orf62, TOPORS, SLC25A37, CSTF2T, ANKRD13C, AHNAK, CCDC149, C16orf95, ACSL1, USP43, MSANTD4, DNAI3, ZDHHC9, CDKL4, PIK3R6, XKR4, AOC3, COL6A6, DYNC2H1, LARP7, TRIML1, SCRN3, SERINC3, ZNF280B, HDDC2,
TENT2, PXMP2, PAQR9, ATAD1, CMTM4, NLRC5, LIMS1, MPV17L, PGGT1B, NAAA, PTPRR, WDFY3, HEATR5A, ZNF280D, DPY19L3, RAB29, DEFB118, ERCC2, CNOT7, CCDC144A, CELF5, OGG1, MUC15, TMEM245, TGFBR2,
PAN3, SACK1C, GDE1, GADL1, MYADML2, RAB39A, ESPNL, CYP1B1, PEX2, EYS, ISOC1, ILRUN, STK10, GTPBP3, MCPH1, SBF1, ALG10B, ZNF674, SLC35A5, CABP5, ALG10, AK9, GYG2, MAT1A, SIK2,
FLII, BTN3A2, LMOD3, ASCC1, RIPPLY3, GAB1, ERVFRD-1, EOLA1, FAM124A, BTNL8, SPDYE5, RPP38-DT, KLF17, SLC15A1, MAP3K8, LYRM1, JMJD4, NR2C1, KRTAP5-6, SLC43A3, EDNRA, UBASH3B, PEDS1, MTCH2, TRIM38,
CHCHD7, NAA30, SIAH2, VGLL2, HKDC1, RPS20, HM13, SPCS1, NEDD8-MDP1, ABI1, PLA2G4F, SGIP1, AGPAT3, C15orf40, DPH3, MCC, MDP1, P2RX7, UBL4A, PEX13, S1PR5, RBM18, LMNTD1, R3HDM2, MCAM,
CLIP4, SLC22A5, CFHR5, RIMS2, GJB2, MYOD1, PCBD2, GFI1, HTR1D, GPHRB, GPHRA, ASB11, TRIM5, MSRB1, RBAK, NCKAP5, FBLN7, PLEKHF2, PRKCI, GOLPH3, G3BP2, SCML2, ARL2BP, NODAL, EPM2A,
RAG2, NSUN3, SAYSD1, IVL, YRDC, RBM34, MBOAT7, CLDN22, RBP1, C9orf163, ALDH1B1, MEFV, CD44, RNF145, ARCN1, DIDO1, ZNF716, MRGBP, TYW1, TYW1B, FUCA2, ATP6V0A2, TTC38, MPST, LSMEM1,
RIN2, DAGLB, ZKSCAN3, B4GALT4, TM9SF4, ATP8B4, WFDC8, PIK3R5, PTPN12, PDE4B, CDC50A, SEC14L2, ING1, ZKSCAN7, H6PD, ZNF705D, SFRP1, EXOSC6, PMPCB, SHOX, PTGFR, GTF2IRD2, HPS1, FAM169A, SEPTIN10,
CEP44, SIKE1, RAPH1, DMRTC1B, DOK7, CAMLG, GTF2IRD2B, ADGRF1, ZMAT2, CAPN10, CCN1, C5orf15, ARID4A, PRND, PPP2R5A, TCF21, CD5L, LTAP1, NEK7, SASS6, RABEP1, MKRN2, SCUBE2, RRAS2, TRIM60,
CCDC14, DMRTC1, TOM1L1, LDHAL6A, ZNF253, PLPP6, ERI2, PECAM1, MAP1LC3C, IL12RB1, ZNF814, TM4SF20, GIPR, LY6K, ESS2, PARP9, CYB5D2, ZNF705A, AKAP5, TPMT, MTF1, DCDC1, GLE1, TNFSF9, GNPTAB,
SLC32A1, IP6K2, FGF5, PPIE, IARS1, ATP6V1C2, KCTD7, HMGA2, ANKS4B, CLPTM1L, ZNF785, MAN1A2, GFRAL, SPTBN1, KCNK7, RFX3, SETBP1, SWAP70, MRPL44, ADIPOR2, SPN, ITGA6, DNAH17, SS18, MSANTD1,
NDUFAF3, GNB3, TMEM68, TSPAN31, PHLPP2, SFR1, AIF1L, POLE3, SNTN, PNMA2, CLEC17A, HOMER1, SLC47A1, FCAR, EPHX2, GALNT8, ZFP91, NT5DC1, PSMF1, THEMIS2, MICB, CORIN, SAMD8, ELP3, ZNF615,
TMEM164, SLC30A5, RAB8B, PAQR7, STRADA, S1PR3, RMP64, CTSO, TNFRSF10B, WIPI1, CNKSR2, TBC1D15, CYP2B6, PARG, GDPD1, ACSS1, COPS9, ASTN2, HSF2, TMEM108, ASB16, OXCT1, PCDH15, PROSER1, PRTG,
ENTPD8, HMGB2, PPM1H, MAML2, MLANA, TRMT1L, NUDT21, DMRTC2, PPP1R3D, RPF1, VPS33A, ARGFX, SEC16B, KRTAP2-4, CNIH1, LOC401052, GAL3ST4, NFYB, NUBP2, ZNF770, USP45, GREB1, BLOC1S6, DNAJC14, APOBEC3D,
VPS54, SLC48A1, MIA2, TAPBP, PPEF2, DAND5, SLITRK6, DNM1, NPL, PDE6B, TMEM70, FLCN, SIL1, AXIN1, OSER1, SH3BGRL2, DRAM1, ZPLD1, ETFBKMT, KLHL30, RETREG2, NUDT11, ELAVL1, SCARA5, TRDN,
TBC1D26, RAD52, PIGR, CDON, TUFT1, SLC36A2, SH2D1B, PSTPIP2, ZBTB21, ZNF337, FAM111A, TMEM52B, DPYSL3, ANKRD10, RBM44, SPPL2B, TXNDC15, GOLGA6L6, SNX31, TCEANC2, SCML1, LRTOMT, LRIG1, SKIC3, APBB1,
GOLGA6L1, SSX5, GRAP2, SPRTN, ZNF662, TTLL2, INA, IPO8, PAK6, ABHD6, MEGF10, ZNF365, DFFB, STBD1, LARP4, NCR3LG1, SEC62, SDK1, NDRG3, HAUS2, LOC253044, GNAZ, WDR20, MCM4, CYYR1,
TEX38, SFXN3, TRAM1, ARPIN, USB1, RNF207, MTPAP, PLCB3, GNS, LETM1
